BL1033 (ADNP)
Homo sapiens, Harmonizome dataset NURSA Protein Complexes

Set type: protein complex
Association: protein-protein complex associations by identification of protein in complex recovered using IP-MS
Measurement: protein complex by immuno-precipitation followed by mass spectrometry

Genes (146):
- ACTB (actin beta)
- ADNP (activity dependent neuroprotector homeobox)
- AHNAK (AHNAK nucleoprotein)
- AHSA1 (activator of HSP90 ATPase activity 1)
- AKAP8L (A-kinase anchoring protein 8 like)
- ALPI (alkaline phosphatase, intestinal)
- APOA1 (apolipoprotein A1)
- ARRB1 (arrestin beta 1)
- BTAF1 (B-TFIID TATA-box binding protein associated factor 1)
- CAD (carbamoyl-phosphate synthetase 2, aspartate transcarbamylase, and dihydroorotase)
- CAP1 (cyclase associated actin cytoskeleton regulatory protein 1)
- CAPN1 (calpain 1)
- CAST (calpastatin)
- CBX1 (chromobox 1)
- CCDC32 (coiled-coil domain containing 32)
- CCT3 (chaperonin containing TCP1 subunit 3)
- CCT4 (chaperonin containing TCP1 subunit 4)
- CDC5L (cell division cycle 5 like)
- CHD4 (chromodomain helicase DNA binding protein 4)
- CKAP5 (cytoskeleton associated protein 5)
- CNOT1 (CCR4-NOT transcription complex subunit 1)
- COPB1 (coat protein complex I subunit beta 1)
- CSTA (cystatin A)
- DARS1 (aspartyl-tRNA synthetase 1)
- DCD (dermcidin)
- DDB1 (damage specific DNA binding protein 1)
- DDX5 (DEAD-box helicase 5)
- DNM2 (dynamin 2)
- DYNC1H1 (dynein cytoplasmic 1 heavy chain 1)
- ELAVL1 (ELAV like RNA binding protein 1)
- ELOA (elongin A)
- ERH (ERH mRNA splicing and mitosis factor)
- EXOSC1 (exosome component 1)
- EXOSC10 (exosome component 10)
- EXOSC2 (exosome component 2)
- EXOSC4 (exosome component 4)
- EXOSC7 (exosome component 7)
- EXOSC8 (exosome component 8)
- EXOSC9 (exosome component 9)
- FIS1 (fission, mitochondrial 1)
- GPHN (gephyrin)
- GTF2I (general transcription factor IIi)
- H2AC14 (H2A clustered histone 14)
- HNRNPA1 (heterogeneous nuclear ribonucleoprotein A1)
- HNRNPAB (heterogeneous nuclear ribonucleoprotein A/B)
- HNRNPU (heterogeneous nuclear ribonucleoprotein U)
- HSP90AA1 (heat shock protein 90 alpha family class A member 1)
- HSP90AB1 (heat shock protein 90 alpha family class B member 1)
- HSPA1A (heat shock protein family A (Hsp70) member 1A)
- HSPA5 (heat shock protein family A (Hsp70) member 5)
- HSPB1 (heat shock protein family B (small) member 1)
- HSPD1 (heat shock protein family D (Hsp60) member 1)
- HUWE1 (HECT, UBA and WWE domain containing E3 ubiquitin protein ligase 1)
- IARS1 (isoleucyl-tRNA synthetase 1)
- ILF2 (interleukin enhancer binding factor 2)
- IQGAP1 (IQ motif containing GTPase activating protein 1)
- KIF23 (kinesin family member 23)
- KIF26A (kinesin family member 26A)
- KLHDC10 (kelch domain containing 10)
- KPNA1 (karyopherin subunit alpha 1)
- KPNA2 (karyopherin subunit alpha 2)
- KPNA5 (karyopherin subunit alpha 5)
- LMNA (lamin A/C)
- LOC399715
- LUC7L3 (LUC7 like 3 pre-mRNA splicing factor)
- LYZ (lysozyme)
- MAP7 (microtubule associated protein 7)
- MLH1 (mutL homolog 1)
- MOV10 (Mov10 RNA helicase)
- MTREX (Mtr4 exosome RNA helicase)
- MVP (major vault protein)
- MYH9 (myosin heavy chain 9)
- MYL6B (myosin light chain 6B)
- NCBP1 (nuclear cap binding protein subunit 1)
- NCBP2 (nuclear cap binding protein subunit 2)
- NDRG1 (N-myc downstream regulated 1)
- NPM1 (nucleophosmin 1)
- NUDC (nuclear distribution C, dynein complex regulator)
- NUMA1 (nuclear mitotic apparatus protein 1)
- OR1L3 (olfactory receptor family 1 subfamily L member 3)
- OXSR1 (oxidative stress responsive kinase 1)
- PABPC1 (poly(A) binding protein cytoplasmic 1)
- PACS1 (phosphofurin acidic cluster sorting protein 1)
- PARP1 (poly(ADP-ribose) polymerase 1)
- PARP4 (poly(ADP-ribose) polymerase family member 4)
- PCBP1 (poly(rC) binding protein 1)
- PCBP2 (poly(rC) binding protein 2)
- PCMT1 (protein-L-isoaspartate (D-aspartate) O-methyltransferase)
- PCMTD1 (protein-L-isoaspartate (D-aspartate) O-methyltransferase domain containing 1)
- PLCD4 (phospholipase C delta 4)
- PLIN3 (perilipin 3)
- PRDX1 (peroxiredoxin 1)
- PRPF8 (pre-mRNA processing factor 8)
- PUF60 (poly(U) binding splicing factor 60)
- PUS1 (pseudouridine synthase 1)
- RAB7A (RAB7A, member RAS oncogene family)
- RBM39 (RNA binding motif protein 39)
- RBMXL1 (RBMX like 1)
- RCN1 (reticulocalbin 1)
- RFC3 (replication factor C subunit 3)
- RFC4 (replication factor C subunit 4)
- RFC5 (replication factor C subunit 5)
- RPL12P38 (ribosomal protein L12 pseudogene 38)
- RPL19 (ribosomal protein L19)
- RPL23A (ribosomal protein L23a)
- RPL27 (ribosomal protein L27)
- RPL3 (ribosomal protein L3)
- RPL31 (ribosomal protein L31)
- RPL7 (ribosomal protein L7)
- RPL7A (ribosomal protein L7a)
- RPL8 (ribosomal protein L8)
- RPLP2 (ribosomal protein lateral stalk subunit P2)
- RPS14 (ribosomal protein S14)
- RPS16 (ribosomal protein S16)
- RPS20 (ribosomal protein S20)
- RPS25 (ribosomal protein S25)
- RPS4X (ribosomal protein S4 X-linked)
- RUVBL1 (RuvB like AAA ATPase 1)
- SAFB2 (scaffold attachment factor B2)
- SEPTIN2 (septin 2)
- SEPTIN8 (septin 8)
- SMC3 (structural maintenance of chromosomes 3)
- SNRPB (small nuclear ribonucleoprotein polypeptides B and B1)
- SNX3 (sorting nexin 3)
- SRRT (serrate, RNA effector molecule)
- SSB (small RNA binding exonuclease protection factor La)
- TJP1 (tight junction protein 1)
- TOP2A (DNA topoisomerase II alpha)
- TRIM21 (tripartite motif containing 21)
- TRIP13 (thyroid hormone receptor interactor 13)
- TUBA1B (tubulin alpha 1b)
- TUBA4A (tubulin alpha 4a)
- TUBB (tubulin beta class I)
- TUBB4B (tubulin beta 4B class IVb)
- TXLNA (taxilin alpha)
- TXN (thioredoxin)
- U2AF1 (U2 small nuclear RNA auxiliary factor 1)
- UBC (ubiquitin C)
- VIM (vimentin)
- WDR37 (WD repeat domain 37)
- WDR5 (WD repeat domain 5)
- WDR82 (WD repeat domain 82)
- ZC3H18 (zinc finger CCCH-type containing 18)
- ZC3HAV1 (zinc finger CCCH-type containing, antiviral 1)
- ZCCHC8 (zinc finger CCHC-type containing 8)
- ZFC3H1 (zinc finger C3H1-type containing)
